Cell type: Intrinsic primary pfferent neuron, Myenteric plexus
Species: Mus musculus
Database: CellMarker 2.0
Papers: Diversification of molecularly defined myenteric neuron classes revealed by single-cell RNA sequencing. Nature neuroscience 2020 (PMID 33288908)
Tissue: Myenteric plexus
Condition: normal

Marker genes (3):
- Cebpb (CCAAT/enhancer binding protein beta): reported as NF-M; experiment (PMID 33288908)
- Calca (calcitonin/calcitonin-related polypeptide, alpha): experiment (PMID 33288908)
- Calb1 (calbindin 1): experiment (PMID 33288908)
